mapt
Homo sapiens, Harmonizome dataset GeneRIF Biological Term Annotations

microtubule-associated protein tau. This gene encodes the microtubule-associated protein tau (MAPT) whose transcript undergoes complex, regulated alternative splicing, giving rise to several mRNA species. MAPT transcripts are differentially expressed in the nervous system, depending on stage of neuronal maturation and neuron type. MAPT gene mutations have been associated with several neurodegenerative disorders such as Alzheimer's disease, Pick's disease, frontotemporal dementia, cortico-basal degeneration and progressive supranuclear palsy. [provided by RefSeq, Jul 2008] (NCBI Entrez Gene Database, 4137)

Set type: biological term
Association: gene-biological term associations from literature-supported statements describing functions of genes
Measurement: association by literature curation

Genes (17):
- TARDBP (TAR DNA binding protein)
- CTNNB1 (catenin beta 1)
- MAPT (microtubule associated protein tau)
- PSEN2 (presenilin 2)
- MYC (MYC proto-oncogene, bHLH transcription factor)
- PPP3R1 (protein phosphatase 3 regulatory subunit B, alpha)
- SYP (synaptophysin)
- SNCA (synuclein alpha)
- SNAP25 (synaptosome associated protein 25)
- APOE (apolipoprotein E)
- GSK3B (glycogen synthase kinase 3 beta)
- MIR34C (microRNA 34c)
- GRN (granulin precursor)
- APP (amyloid beta precursor protein)
- C9orf72 (C9orf72-SMCR8 complex subunit)
- LRRK2 (leucine rich repeat kinase 2)
- PSEN1 (presenilin 1)
